Organism: Homo sapiens
Source: GenCC gene-disease validity submissions

Genes (1):
- PRIMPOL (primase and DNA directed polymerase): limited (autosomal dominant, PanelApp Australia) PMID:23579484 PMID:25262353

Disease: myopia 22, autosomal dominant
Identifier: MONDO:0014177
